Organism: Homo sapiens
Source: Rat Genome Database disease ontology annotations
Evidence codes: IAGP association of genotype and phenotype

Genes annotated directly (8):
- PITX1 (paired like homeodomain 1): IAGP from ClinVar PMID:25741868
- GNPTAB (N-acetylglucosamine-1-phosphate transferase subunits alpha and beta): IAGP from ClinVar PMID:25741868
- IDS (iduronate 2-sulfatase): IAGP from ClinVar PMID:10215411
- TRPV4 (transient receptor potential cation channel subfamily V member 4): IAGP from ClinVar PMID:20425821
- COL27A1 (collagen type XXVII alpha 1 chain): IAGP from ClinVar
- ACAN (aggrecan): IAGP from ClinVar PMID:25741868
- GLB1 (galactosidase beta 1): IAGP from ClinVar PMID:25741868
- IDUA (alpha-L-iduronidase): IAGP from ClinVar; IAGP from OMIM; IAGP from ClinVar PMID:10735634; 19 more

Disease: mucopolysaccharidosis Ih
A mucopolysaccharidosis I characterized by a severe phenotype that includes dysostosis multiplex, cognitive impairment, heart disease, respiratory problems, corneal clouding, hepatosplenomegaly, coarse facies and reduced life expectancy that has material basis in homozygous or compound heterozygous mutation in the IDUA gene on chromosome 4p16.3.
Identifier: DOID:0111390
Synonyms: dysostosis multiplex; dysostosis multiplex syndrome; Gargoylism; Gargoylisms; Hurler's Disease; Hurler's Syndrome
Parent terms: is a autosomal recessive disease; is a mucopolysaccharidosis I
